urinary tract infection
Mus musculus, Alliance of Genome Resources disease annotations

An urinary system disease that is characterized by an infection in any part of the urinary system, including the kidneys, ureters, bladder or urethra.

Identifier: DOID:0080784
Synonyms: urinary tract infections; UTI
Parent terms: is a bacterial infectious disease; is a urinary system disease
Child terms with annotated genes: urinary schistosomiasis (5)
Evidence codes: IEA electronic annotation

Associated genes (8):
- Cxcr1 (C-X-C motif chemokine receptor 1): implicated via orthology, IEA based on CXCR1 (Hsa)
- Hspa1b (heat shock protein family A (Hsp70) member 1B): implicated via orthology, IEA based on HSPA1B (Hsa)
- Il18 (interleukin 18): marker via orthology, IEA based on Il18 (Rno)
- Il1a (interleukin 1 alpha): marker via orthology, IEA based on Il1a (Rno)
- Il1b (interleukin 1 beta): marker via orthology, IEA based on Il1b (Rno)
- Lcn2 (lipocalin 2): marker via orthology, IEA based on LCN2 (Hsa)
- Tlr2 (toll-like receptor 2): implicated via orthology, IEA based on TLR2 (Hsa)
- Tlr4 (toll-like receptor 4): implicated via orthology, IEA based on TLR4 (Hsa)

Further genes annotated to more specific terms (5):
Cd1d1 Cd1d2 Ctla4 Il5 Stat6
